Organism: Rattus norvegicus
Source: miEAA, GO Annotations indirect mature

microRNAs (7):
- rno-miR-127-3p
- rno-miR-193b-3p
- rno-miR-542-3p
- rno-miR-16-5p
- rno-miR-1-3p
- rno-miR-15b-5p
- rno-miR-34a-5p

microRNA set: B cell differentiation (GO:0030183)
